Organism: Mus musculus
Source: MSigDB 2026.2.Mm, GO biological process

Members (10):
Ptger1, Hcrtr2, Ptger4, Uts2r, Ptger2, Nps, Nlgn1, Uts2, Cartpt, Ptger3

Gene list: GOBP_REGULATION_OF_CIRCADIAN_SLEEP_WAKE_CYCLE_WAKEFULNESS
regulation of circadian sleep/wake cycle, wakefulness
Exact source: GO:0010840
